Disease: Familial benign flecked retina
Species: Homo sapiens
Database: Orphanet rare diseases and associated genes
Description: Familial benign flecked retina is a rare retinal dystrophy characterized by diffuse bilateral white-yellow fleck-like lessions extending to the far periphery of the retina but sparing the foveal region, with asymptomatic clinical phenotype and absence of electrophysiologic deficits.
Identifier: ORPHA:363989
Parent terms: is a Rare isolated non-progressive generalized retinal disorder

Associated genes (1):
- PLA2G5 (phospholipase A2 group V): disease-causing germline mutation(s), PMID:22137173
